# Foxa2 (forkhead box A2)

Organism: Mus musculus
Source: TFLink, small-scale evidence

Targets (41):
- Cdc73 (cell division cycle 73, Paf1/RNA polymerase II complex component): chromatin immunoprecipitation assay, inferred by curator [GTRD, TRRUST]; PMID 29087512, 18294132, 27924024
- Ascl1 (achaete-scute family bHLH transcription factor 1): chromatin immunoprecipitation assay, inferred by curator [GTRD, TRRUST]; PMID 29087512, 27924024, 23060003
- G6pc2 (glucose-6-phosphatase, catalytic, 2): chromatin immunoprecipitation assay, inferred by curator [GTRD, TRRUST]; PMID 18753309, 29087512, 27924024
- Gcg (glucagon): chromatin immunoprecipitation assay, inferred by curator [GTRD, TRRUST]; PMID 15828872, 29087512, 27924024
- Wnt7b (WNT family member 7B): chromatin immunoprecipitation assay, inferred by curator [GTRD, TRRUST]; PMID 11914369, 29087512, 27924024
- Pgf (placental growth factor): chromatin immunoprecipitation assay, inferred by curator [GTRD, TRRUST]; PMID 13678594, 29087512, 27924024
- Cbx5 (chromobox 5): chromatin immunoprecipitation assay, inferred by curator [GTRD, TRRUST]; PMID 27924024, 29087512, 21623366
- Msx1 (msh homeobox 1): chromatin immunoprecipitation assay, inferred by curator [GTRD, TRRUST]; PMID 29087512, 27924024, 22696295
- Gli2 (GLI-Kruppel family member GLI2): chromatin immunoprecipitation assay, inferred by curator [GTRD, TRRUST]; PMID 29087512, 21093585, 27924024
- Vtn (vitronectin): chromatin immunoprecipitation assay, inferred by curator [GTRD, TRRUST]; PMID 11997100, 29087512, 27924024
- Birc2 (baculoviral IAP repeat-containing 2): chromatin immunoprecipitation assay, inferred by curator [GTRD, TRRUST]; PMID 23275033, 29087512, 27924024
- Ferd3l (Fer3 like bHLH transcription factor): inferred by curator [TRRUST]; PMID 29087512, 23254923, 20849957, 22696295
- Helt (helt bHLH transcription factor): chromatin immunoprecipitation assay, inferred by curator [GTRD, TRRUST]; PMID 29087512, 27924024, 22696295
- Hhex (hematopoietically expressed homeobox): inferred by curator [TRRUST]; PMID 29087512, 10767553
- Il33 (interleukin 33): chromatin immunoprecipitation assay, inferred by curator [GTRD, TRRUST]; PMID 20483781, 29087512, 27924024
- Sox17 (SRY (sex determining region Y)-box 17): chromatin immunoprecipitation assay, inferred by curator [GTRD, TRRUST]; PMID 27924024, 29087512, 23033340
- Hadh (hydroxyacyl-Coenzyme A dehydrogenase): chromatin immunoprecipitation assay, inferred by curator [GTRD, TRRUST]; PMID 15314688, 29087512, 27924024
- Muc2 (mucin 2): inferred by curator [TRRUST]; PMID 19737569, 29087512
- Litaf (LPS-induced TN factor): chromatin immunoprecipitation assay, inferred by curator [GTRD, TRRUST]; PMID 29087512, 27924024, 12533514
- St18 (suppression of tumorigenicity 18): chromatin immunoprecipitation assay, inferred by curator [GTRD, TRRUST]; PMID 23236509, 29087512, 27924024
- Hcrt (hypocretin): inferred by curator [TRRUST]; PMID 19956259, 29087512
- G6pc1 (glucose-6-phosphatase catalytic subunit 1): chromatin immunoprecipitation assay, inferred by curator [GTRD, TRRUST]; PMID 29087512, 18847435, 27924024
- Tle4 (transducin-like enhancer of split 4): chromatin immunoprecipitation assay, inferred by curator [GTRD, TRRUST]; PMID 29087512, 27924024, 22696295
- Il4 (interleukin 4): inferred by curator [TRRUST]; PMID 20483781, 29087512
- Lmx1b (LIM homeobox transcription factor 1 beta): inferred by curator [TRRUST]; PMID 29087512, 22696295
- Ccl20 (C-C motif chemokine ligand 20): chromatin immunoprecipitation assay, inferred by curator [GTRD, TRRUST]; PMID 20483781, 29087512, 27924024
- Lcn5 (lipocalin 5): chromatin immunoprecipitation assay, inferred by curator [GTRD, TRRUST]; PMID 17589789, 16414179, 27924024, 16467259, 29087512
- Otx2 (orthodenticle homeobox 2): inferred by curator [TRRUST]; PMID 29087512, 17389379
- Il13 (interleukin 13): inferred by curator [TRRUST]; PMID 20483781, 29087512
- Lmx1a (LIM homeobox transcription factor 1 alpha): chromatin immunoprecipitation assay, inferred by curator [GTRD, TRRUST]; PMID 29087512, 27924024, 22696295
- Otx1 (orthodenticle homeobox 1): inferred by curator [TRRUST]; PMID 29087512, 22696295
- Ccl11 (C-C motif chemokine ligand 11): inferred by curator [TRRUST]; PMID 20483781, 29087512
- Map1b (microtubule-associated protein 1B): inferred by curator [TRRUST]; PMID 29087512, 12642491
- Hmgcs2 (3-hydroxy-3-methylglutaryl-Coenzyme A synthase 2): chromatin immunoprecipitation assay, inferred by curator [GTRD, TRRUST]; PMID 29087512, 27924024, 17267396
- Reg3g (regenerating islet-derived 3 gamma): chromatin immunoprecipitation assay, inferred by curator [GTRD, TRRUST]; PMID 16410542, 29087512, 27924024
- Tbx1 (T-box 1): inferred by curator [TRRUST]; PMID 29087512, 12533514
- Pdx1 (pancreatic and duodenal homeobox 1): chromatin immunoprecipitation assay, inferred by curator [GTRD, TRRUST]; PMID 12145169, 19141476, 9315659, 10652343, 27924024, 12052878 and 1 more
- Mchr1 (melanin-concentrating hormone receptor 1): inferred by curator [TRRUST]; PMID 19956259, 29087512
- Cul2 (cullin 2): chromatin immunoprecipitation assay, inferred by curator [GTRD, TRRUST]; PMID 29087512, 18294132, 27924024
- Sox2 (SRY (sex determining region Y)-box 2): inferred by curator [TRRUST]; PMID 29087512, 22696295
- Cpt1a (carnitine palmitoyltransferase 1a, liver): chromatin immunoprecipitation assay, inferred by curator [GTRD, TRRUST]; PMID 29087512, 27924024, 17267396
